# Ribose-5-phosphate Isomerase Deficiency

Organism: Homo sapiens
Source: PathWhiz, Enrichment Map gene sets

Genes (13):
TKT, TALDO1, FBP1, GPI, ALDOA, G6pdx, RBKS, PFKL, DERA, PRPS1, RPIA, PGM1, PGLS

Identifier: PW122064
